# positive regulation of synaptic transmission, dopaminergic

Organism: Homo sapiens
Source: Harmonizome dataset GO Biological Process Annotations 2015
Set type: biological process

Any process that activates, maintains or increases the frequency, rate or extent of dopaminergic synaptic transmission, the process of communication from a neuron to another neuron across a synapse using the neurotransmitter dopamine. (Gene Ontology, GO_0032226)

Genes (7):
- ARRB2 (arrestin beta 2)
- ASPNAT (aspartate N-acetyltransferase)
- CHRNB2 (cholinergic receptor nicotinic beta 2 subunit)
- DRD2 (dopamine receptor D2)
- DRD4 (dopamine receptor D4)
- PINK1 (PTEN induced kinase 1)
- RAB3B (RAB3B, member RAS oncogene family)

Link: http://amigo.geneontology.org/amigo/term/GO:0032226
